Organism: Homo sapiens
Source: Human Reference Atlas ASCT+B tables
Organ: palatine tonsil

Protein markers (2):
CD209, ITGAX

Cell type: dendritic cell, palatine tonsil
Located in: diffuse lymphoid tissue; tonsil T cell zone
